In situ melanoma of skin GSE4587
Homo sapiens, Enrichr library Disease Signatures from GEO up 2014

Study: GSE4587
Set type: genes differentially expressed in disease samples or models against controls
Resource: http://www.ncbi.nlm.nih.gov/geo/

Genes (300):
FOXP3, LATS1, RNASEH2B, LOC100131496, DHRS7C, CRMA, LINC00639, MEG9, OPA1, MRPS18C, DNM1L, PUS10, HTR3A, SERPINA1, ATXN2L, INE1, TMEM156, TIAM2, PRKCG, GNG2, SHOX, LOC100289061, ASB11, ALS2, PSG9,
C18orf54, SLC1A3, AAK1, UGCG, ATRX, FASLG, TEX10, EPM2A, SNORA74A, REST, PKM, CASP8AP2, AOAH, HELB, SNX22, LINC00320, DGCR5, SOX5, METTL15, RGP1, SLC4A8, TMEM64, ARID4B, UBE2W, ST8SIA3,
PABPC1L, ORF1, FAM78A, USHBP1, SH2D1B, ODF2L, ASPM, BRD7P3, CSPG4P1Y, PRAME, LOC100130417, POLN, FERRY3, LINC00301, BCAP29, EPCIP, RUFY1, DNASE1, DPY19L1, TSPAN16, TOP1, WDHD1, HELT, RHEB, FABP6,
MOBP, FCRL2, GPATCH4, MGC39584, SFT2D1, ZNF550, TRMT1L, SIPA1L3, TMIGD2, BATF2, ZNF391, DACH2, MTMR7, FLJ41455, SCLT1, PCLO, LOC644450, ONECUT2, PSMA5, PTPN2, TRBV7-8, TDRKH, CEP41, CHML, B3GNT4,
RUNX2, MSX2, LOC400620, TAF1L, IL21R, VNN2, TMLHE-AS1, CHRNA9, FAM131B, CCDC88B, DCAF13, PHOX2A, DUXAP10, PHTF2, TSPAN32, PABIR3, HDAC2, ESCO2, IL18BP, B9D2, CCNE2, CCDC71L, CLEC3A, SSR4P1, PUS7L,
TNFRSF9, HLA-DOA, ZNF664, PLAC8, PIGY, TRIM2, SYCP3, BANF2, HRH4, SLFN13, SAMD9, TMEM131L, OTX1, RFPL3, RUNX1, PON2, KIF6, MCMDC2, HERC4, KCNQ3, ARHGAP28, P2RY6, PPAT, LOC374443, PPP4R1L,
MSR1, NUDCD2, RNMT, BEND2, LINC00556, PSMB2, KMO, DKFZP547J0410, USP42, HOXA4, CNTN2, CKAP2, CLOCK, NDUFAF6, CYB5R4, TMEM170A, PRKAA1, ARL14, FLJ46875, C11orf65, SOHLH2, SLFN12, FRG1BP, ATF2, BZW1,
TIGD4, ESYT2, RNF130, CHM, ALG10, COX17, MND1, EEF1E1, PLSCR1, ECT2, SH2D2A, LOC100131043, IGHG1, ARID5B, FBXO4, SIX5, HORMAD2, FAM178B, LAG3, CIP2A, NCK1, LOC100129034, LOC100506699, GUCY1B2, NOL7,
GAB3, PCNP, LEF1, EMX1, PHF6, APOBEC1, LINC00598, MAP9, TMC1, GP1BA, KITLG, TDO2, ATP11C, IFIH1, COG3, BACH1, LOC100506083, PALB2, KLHL18, FICD, ABI3, IL12RB1, PRRC2C, LOC441528, LOC400794,
FAM161A, ANKRD30BP2, APOA4, SNAI1P1, MIR21, CAMK2B, FAM181A, GAGE1, FNIP1, COL20A1, IFI16, BCL2L11, STYX, NUP50, DNAH14, RHBDD3, ADGRE2, ANKRD17, CLDN16, KLF14, RAPGEF6, HCG18, DNMT3A, PMS2P3, BLOC1S3,
PIN4, PARPBP, SNHG4, SNHG9, DPYS, APOBEC3F, FAM111B, ROCK1, CD80, OR52D1, TOB1-AS1, LOC100507033, SPCS3, POLR2K, TCL6, LOC100506558, MRPS31, RND3, COX10, TMEM229B, CTNND2, MYLK3, NBPF3, LILRA1, ACAP2,
SPPL2C, DCSTAMP, GDAP2, XPO4, SLC22A16, TAB3, CFAP54, LILRA2, FOXL1, CARD16, LOC730202, RP2, NAA15, ERICH1, SGO2, HNRNPA3P1, AP1AR, ZNF226, TP53BP1, KCNA4, RBM45, AASDHPPT, LRRC30, NSL1, LSM8
